Eosinophils
Homo sapiens, xCell

Signature 1 from BLUEPRINT (18):
ADAM18, C3AR1, CCR3, CDH19, CLC, CUX2, DRP2, HRH4, IL5RA, KCNA5, KIF5A, NPY2R, NYX, PLXNB3, RASL12, RGS13, TACSTD2, TNFSF11

Signature 2 from BLUEPRINT (15):
AP4E1, CCR3, DRP2, FBXO40, GIPR, HRH4, LMTK2, MMRN2, NXPH3, PHLDA2, RGS13, SYCP1, TACSTD2, TNFSF11, TRIM48

Signature 3 from BLUEPRINT (46):
LMTK2, IL5RA, MS4A3, ZNF197, FMO3, MMP26, BMX, CDH19, RGS13, FCER1A, ADAM18, CLC, TRIM48, TNFSF11, NXPH3, POLQ, LRRC36, NPY2R, CCR1, GIPR, HDC, CCR3, C3AR1, ADAM21, FBXO40,
DRP2, ASPA, HS3ST2, KCNA5, AGTR2, MYO3A, GAST, PLXNB3, FEV, STATH, NYX, KIF5A, PURG, RASL12, HRH4, CUX2, MOG, PRL, ATOH1, LECT2, TACSTD2

Signature 1 from FANTOM (38):
- PTTG2 (pituitary tumor-transforming 2)
- MMP25 (matrix metallopeptidase 25)
- CEBPE (CCAAT enhancer binding protein epsilon)
- CCR3 (C-C motif chemokine receptor 3)
- CORO7 (coronin 7)
- P2RY14 (purinergic receptor P2Y14)
- KDM6B (lysine demethylase 6B)
- MNT (MAX network transcriptional repressor)
- OLIG2 (oligodendrocyte transcription factor 2)
- PGLYRP1 (peptidoglycan recognition protein 1)
- CEACAM8 (CEA cell adhesion molecule 8)
- CA4 (carbonic anhydrase 4)
- ADORA3 (adenosine A3 receptor)
- DEFA4 (defensin alpha 4)
- DPEP2 (dipeptidase 2)
- KSR1 (kinase suppressor of ras 1)
- SLC19A1 (solute carrier family 19 member 1)
- SIGLEC8 (sialic acid binding Ig like lectin 8)
- MBOAT7 (membrane bound acylglycerophosphatidylinositol O-acyltransferase MBOAT7)
- ENTPD2 (ectonucleoside triphosphate diphosphohydrolase 2)
- RARA (retinoic acid receptor alpha)
- ARHGAP33 (Rho GTPase activating protein 33)
- ALOX15 (arachidonate 15-lipoxygenase)
- ABTB2 (ankyrin repeat and BTB domain containing 2)
- HRH4 (histamine receptor H4)
- LTF (lactotransferrin)
- MRTFA (myocardin related transcription factor A)
- CLC (Charcot-Leyden crystal galectin)
- IL5RA (interleukin 5 receptor subunit alpha)
- KCNK7 (potassium two pore domain channel subfamily K member 7)
- HIC1 (HIC ZBTB transcriptional repressor 1)
- GMIP (GEM interacting protein)
- GIPR (gastric inhibitory polypeptide receptor)
- SETD1B (SET domain containing 1B, histone lysine methyltransferase)
- CD101 (CD101 molecule)
- EPN2 (epsin 2)
- TRPM6 (transient receptor potential cation channel subfamily M member 6)
- CYSLTR2 (cysteinyl leukotriene receptor 2)

Signature 2 from FANTOM (34):
ABTB2, ADORA3, ALOX15, ARHGAP33, CA4, CCR3, CEBPE, CLC, CORO7, CYSLTR2, DEFA4, DPEP2, ENTPD2, EPN2, GIPR, GMIP, HRH4, IL5RA, KCNK7, KDM6B, KSR1, LTF, MBOAT7, MMP25, MNT,
MRTFA, OLIG2, PGLYRP1, PTTG2, RARA, SETD1B, SIGLEC8, SLC19A1, TRPM6

Signature 3 from FANTOM (44):
MBOAT7, OLIG2, PGLYRP1, BPI, CEBPE, CEACAM8, CAMP, ARHGAP33, HIC1, DEFA4, CCR3, SIGLEC8, SLC19A1, LTF, KSR1, EPN2, CA4, P2RY14, TRPM6, GIPR, GMIP, ABTB2, CLC, MNT, CCL23,
IL5RA, CYSLTR2, SRRM2, ALOX15, CSF2RB, MMP25, ADORA3, DPEP3, KCNK7, CD101, CORO7, RARA, KDM6B, ENTPD2, MRTFA, SETD1B, HRH4, PTTG2, DPEP2

Signature 1 from NOVERSHTERN (16):
- KDM6B (lysine demethylase 6B)
- DEFA4 (defensin alpha 4)
- CEBPE (CCAAT enhancer binding protein epsilon)
- DPEP2 (dipeptidase 2)
- SIGLEC8 (sialic acid binding Ig like lectin 8)
- KCNK7 (potassium two pore domain channel subfamily K member 7)
- HRH4 (histamine receptor H4)
- CLC (Charcot-Leyden crystal galectin)
- EPN2 (epsin 2)
- IL5RA (interleukin 5 receptor subunit alpha)
- ABTB2 (ankyrin repeat and BTB domain containing 2)
- MMP25 (matrix metallopeptidase 25)
- RARA (retinoic acid receptor alpha)
- ALOX15 (arachidonate 15-lipoxygenase)
- TRPM6 (transient receptor potential cation channel subfamily M member 6)
- CCR3 (C-C motif chemokine receptor 3)

Signature 2 from NOVERSHTERN (13):
- ABTB2 (ankyrin repeat and BTB domain containing 2)
- ALOX15 (arachidonate 15-lipoxygenase)
- CCR3 (C-C motif chemokine receptor 3)
- CEBPE (CCAAT enhancer binding protein epsilon)
- CLC (Charcot-Leyden crystal galectin)
- DEFA4 (defensin alpha 4)
- DPEP2 (dipeptidase 2)
- HRH4 (histamine receptor H4)
- IL5RA (interleukin 5 receptor subunit alpha)
- KSR1 (kinase suppressor of ras 1)
- MMP25 (matrix metallopeptidase 25)
- SIGLEC8 (sialic acid binding Ig like lectin 8)
- TRPM6 (transient receptor potential cation channel subfamily M member 6)

Signature 3 from NOVERSHTERN (15):
- ARHGAP33 (Rho GTPase activating protein 33)
- CCR3 (C-C motif chemokine receptor 3)
- CEBPE (CCAAT enhancer binding protein epsilon)
- CLC (Charcot-Leyden crystal galectin)
- CORO7 (coronin 7)
- DPEP2 (dipeptidase 2)
- ENTPD2 (ectonucleoside triphosphate diphosphohydrolase 2)
- GIPR (gastric inhibitory polypeptide receptor)
- HIC1 (HIC ZBTB transcriptional repressor 1)
- HRH4 (histamine receptor H4)
- IL5RA (interleukin 5 receptor subunit alpha)
- KSR1 (kinase suppressor of ras 1)
- LTF (lactotransferrin)
- OLIG2 (oligodendrocyte transcription factor 2)
- SIGLEC8 (sialic acid binding Ig like lectin 8)
